microRNA set: exosome (RNase complex) (GO:0000178)
Species: Mus musculus
Database: miEAA, GO Annotations indirect mature

microRNAs (29):
- mmu-miR-10a-5p
- mmu-miR-10b-5p
- mmu-miR-1195
- mmu-miR-139-5p
- mmu-miR-204-5p
- mmu-miR-211-5p
- mmu-miR-290a-5p
- mmu-miR-292a-5p
- mmu-miR-297a-5p
- mmu-miR-298-5p
- mmu-miR-3074-1-3p
- mmu-miR-3082-5p
- mmu-miR-3089-5p
- mmu-miR-3097-3p
- mmu-miR-339-5p
- mmu-miR-340-5p
- mmu-miR-343
- mmu-miR-3473d
- mmu-miR-34b-5p
- mmu-miR-380-3p
- mmu-miR-509-5p
- mmu-miR-5135
- mmu-miR-665-3p
- mmu-miR-674-5p
- mmu-miR-706
- mmu-miR-709
- mmu-miR-717
- mmu-miR-759
- mmu-miR-804
